Organism: Homo sapiens
Source: DisGeNET, all sources
Class: Neoplastic Process

Score below 0.1, mostly text-mined (16):
POMC, AR, CD34, CYP17A1, NR5A1, GIP, GP9, IGF2, KIT, LEP, MC2R, MEN1, MPO, NGFR, SDC1, TP53

Disease: Myelolipoma
UMLS: C0206635
